Organism: Homo sapiens
Source: Harmonizome dataset GeneRIF Biological Term Annotations
Set type: biological term
Association: gene-biological term associations from literature-supported statements describing functions of genes
Measurement: association by literature curation

Genes (24):
ACTA2, CTNNB1, RAC1, NOX4, TAGLN2, BMP2, RNF213, PTGS2, TAGLN, PPFIBP1, ACTG2, TGFB1, ALK, IQGAP1, RANBP2, CD34, TGFBR2, IGFBP5, TP53, SHH, CXCL16, NFE2L2, CARS1, HGF

Set: myofibroblastic
